Organism: Homo sapiens
Source: ChEA3 tissue library, all tissues
Content: genes co-expressed with the factor in samples of this tissue

Co-expressed genes (300):
SCML2P2, RP11-266L9.6, RP11-51L5.7, CENPC, ZNF154, B3GLCT, HDX, ERN1, LCN10, CTD-3214H19.16, RPS3AP34, RP11-343C2.9, RNF168, CTD-2206N4.4, TERF1P5, RP11-403I13.4, CTD-3148I10.9, BKGD, SCAMP1, KRTAP5-10, CCNHP1, SYNJ2BP-COX16, CEACAM22P, BMS1P7, RP11-23J9.7,
RP11-382B18.5, YTHDF3, OR2C3, ANTXRLP1, RP4-590F24.1, BMS1P2, BMS1P4, AC016712.1, CENPCP1, OR10R2, LDC1P, SMURF2P1, TUBA5P, CCR6, AC131097.4, PAIP2, FAM135A, LRRC37A4P, FNBP1P1, RP11-365F18.3, PPP1R2, MGA, FRG1KP, ENPP7P4, CTD-2547E10.6,
PACRGL, AC010547.9, RP11-123K3.4, ZNF793, CD99P1, RP11-252A24.2, APOOP5, CHCHD5, S1PR2, NCBP3, ZNF121, FAM86B1, RP5-1000K24.2, ZNF518A, PRIM2, RP11-505K9.4, PCDHA9, TMEM213, CHFR, ZBED5, CEP44, ATAD5, CC2D2B, PRPF38AP2, TCF23,
CTC-539A10.7, RP1-283E3.4, QRSL1, MCOLN3, ZNF876P, RP11-64C12.3, PRPF38A, TRBV11-1, C9orf85, RP11-15H20.8, SRP9, AMFR, B3GAT2, IQCC, AC005779.2, FLT3LG, ZNF835, SPTLC1P1, EXOSC7, RP11-303G3.6, RAD52, RP11-307A17.2, ZNF891, C11orf58, BMS1P3,
AAMDC, NANOG, PIGBOS1, ACTR3B, EBPL, SCIMP, SNRPB2, CCDC90B, HAUS2, AC090958.5, ZNF785, SETMAR, ZNF675, RP11-206L10.8, AS3MT, RP5-1063M23.3, RP3-497J21.1, MTND4P30, PLEKHD1, ZNF780B, RP11-885B4.2, RPL35AP15, EFCAB11, GLB1L3, RPL3P2,
C16orf54, WDSUB1, INTS6L, LIPT1, GPR150, GGPS1, SUZ12P1, AC243587.1, HMGN2P5, AF011889.5, CDKL3, MITD1, RBMXP4, STRIP1, C4orf36, RP11-217O12.1, UBE2Q2P1, IQCB2P, VPS11, RP5-937E21.8, ZNF512, MTND1P10, BNIP3P37, NFATC3, MYL6P3,
C1orf167, XX-FW81066F1.2, POU5F2, SSBP2, KIZ, AC004381.8, HNRNPA1L2, ANKRD18CP, TTC5, CTD-2313N18.7, ZNF19, TOGARAM1, SRP54-AS1, VSIG1, FER1L5, XXBAC-BPG32J3.20, ZGRF1, ENPP7P5, RP11-1223D19.2, AC156455.2, PARGP1, TMEM254, RP11-106M3.2, MTCO3P21, DEFB109D,
ZBTB25, C2orf92, TNFRSF25, CSPG4P12, CTD-2547L16.3, ZBTB8B, LINC00674, RP11-458D21.5, RAB11FIP1P1, ZNF257, CCDC18, RP11-2I17.1, ACTBP1, RP11-1221G12.2, P2RX5-TAX1BP3, CROCCP2, DNAL1, RP1L1, AFG2A, AC000367.1, ZNF527, PABPC3, AC019109.1, WFIKKN2, SMIM26,
GOLGA8M, ZNF100, CTD-2521M24.4, CSPG4P11, CASP8AP2, EMC1, RP11-402P6.9, ACD, ZNF43, PDZK1P1, TIMM8BP2, DCP1A, RP1-76C18.1, RP11-574E24.3, SDHAP1, RP1-241P17.4, PIP4P2, RP11-111F5.5, BRD3OS, FAM238A, RP11-10O17.1, SUMO2, STPG4, SUGT1P1, PTBP2,
GNB5, FLJ42102, ORC4, ZNF839, RPS3AP50, AL354828.2, NPM1P4, SLC25A21, FAM221A, ZNF850, FLAD1, RP11-705C15.2, AC027682.1, RNF34, CHRNA5, CTC-281F24.3, AC009967.3, ZNF382, HIKESHI, RP11-44F14.1, RP11-15G8.1, RP4-614O4.11, BOLL, CENPK, RP11-403I13.9,
RP11-495P10.10, F2RL3, ZNF665, RP4-701O16.5, ZNF826P, TRGV10, ANOS2P, MRPS31P4, ZNF195, CTD-2542C24.2, RP11-266I3.1, OTUD6A, APOOL, PPP2R2D, CREB1, MRLN, PMS1, RO60, ACTG1P11, ACTG1P2, AC008132.13, CRX, PSAT1P3, PTCHD3P1, CCT6A3P,
SLC35G1, CRIPTO3, MED6, CROCCP3, DIS3L, AD000671.6, RP11-44D5.1, ADAM29, ANAPC10, FRG1HP, PAAF1, RP11-43F13.1, DDX25, FSAF1, KLRG1, C17orf75, HMGB1P8, RP11-141C7.5, UBE2F-SCLY, N4BP2, RP11-50E11.2, ZNF714, KIF16B, STON2, DNMT3A

Transcription factor: ZNF718 (zinc finger protein 718)
